Organism: Danio rerio
Source: Gene Ontology annotations
Aspect: biological process
Evidence codes: ISS sequence or structural similarity

Genes annotated directly (1):
- kmt5b (lysine methyltransferase 5B): involved in, ISS

GO term: positive regulation of double-strand break repair via nonhomologous end joining
Any process that activates or increases the frequency, rate or extent of double-strand break repair via nonhomologous end joining.
Identifier: GO:2001034
Synonyms: positive regulation of NHEJ
Parent terms: is a positive regulation of double-strand break repair; is a regulation of double-strand break repair via nonhomologous end joining
Regulates: positively regulates double-strand break repair via nonhomologous end joining
